Organism: Homo sapiens
Source: Enrichr library Rummagene kinases
Set type: gene sets mined from supplementary tables of open-access papers
Resource: https://rummagene.com/

Genes (9):
FMO5, GPHRB, BCL9, GJA8, GJA5, CHD1L, GPHRA, ACP6, PRKAB2

Gene list: PMC5189935-pmed.1002201.s013.xlsx-HR HER2- Amplification-1Q21 2 ERBB2
Study: PMC5189935
